Compound: Methylnoradrenaline
Species: Homo sapiens
Database: DSigDB
Evidence: ChEMBL activity

Targets (3):
- KDM4E (lysine demethylase 4E): Potency 7079.5 nM
- MAPT (microtubule associated protein tau): Potency 7943.3 nM
- RECQL (RecQ like helicase): Potency 7079.5 nM
